# WAY-334059

Organism: Homo sapiens
Source: Probes & Drugs

Targets (5):
- TGR: biochemical pActivity 4.7
- KDM4E (lysine demethylase 4E): biochemical pActivity 4.6
- TSHR (thyroid stimulating hormone receptor): biochemical pActivity 4.8
- HSD17B10 (hydroxysteroid 17-beta dehydrogenase 10): biochemical pActivity 4.7
- ALDH1A1 (aldehyde dehydrogenase 1 family member A1): biochemical pActivity 4.55
